Organism: Arabidopsis thaliana
Source: Gene Ontology annotations
Aspect: molecular function
Evidence codes: IBA biological aspect of ancestor; IDA direct assay; IEA electronic annotation

Genes annotated directly (5):
- TRX-M4 (thioredoxin M-type 4): enables, IDA PMID:19631646
- C/VIF2: enables, IDA PMID:15327983; IEA; IBA
- THM1 (thioredoxin M-type 1): enables, IDA PMID:19631646
- C/VIF1: enables, IDA PMID:15327983; IEA; IBA
- TRXF1 (thioredoxin F-type 1): enables, IDA PMID:19631646

Genes annotated directly: enables, IEA (89):
APPB1, AT1G02550, AT1G02810, AT1G09360, AT1G09370, AT1G10770, AT1G11362, AT1G11590, AT1G11593, AT1G23200, AT1G48010, AT1G50325, AT1G50340, AT1G54980, AT1G56620, AT1G60760, AT2G10970, AT2G15345, AT2G26440, AT2G26450, AT2G31432, AT2G45220, AT2G47050, AT2G47550, AT2G47670,
AT3G05610, AT3G05620, AT3G06830, AT3G10720, AT3G17140, AT3G17150, AT3G17227, AT3G17230, AT3G27980, AT3G27999, AT3G43270, AT3G47400, AT3G47670, AT3G49220, AT3G49330, AT3G55680, AT3G60730, AT3G62180, AT3G62820, AT4G02250, AT4G02300, AT4G02320, AT4G03930, AT4G03945, AT4G15980,
AT4G33230, AT5G04960, AT5G04970, AT5G09760, AT5G20860, AT5G24370, AT5G27870, AT5G46930, AT5G46940, AT5G46950, AT5G46960, AT5G46970, AT5G49180, AT5G50030, AT5G50040, AT5G50050, AT5G50060, AT5G50070, AT5G51490, AT5G51500, AT5G64640, ATPMEPCRB, ATPMEPCRC, ATPMEPCRD, EDA24,
PME2, PME3, PME38, PME44, PME61, PMEI1, PMEI2, PMEI5, PMEPCRA, PMEPCRF, RHS12, VGD1, VGDH1, VGDH2

Genes annotated directly: enables, IEA; IBA (30):
AT3G17225, AT5G46990, AT4G15750, AT5G62340, AT4G25250, AT1G14890, AT5G62350, AT3G47380, AT5G46980, AT3G05741, AT5G20740, AT5G62360, AT2G47340, UNE11, AT4G25260, AT1G70720, AT4G00872, AT1G62760, AT2G01610, AT1G54620, AT2G31425, AT5G38610, AT3G36659, AT3G12880, AT1G62770,
AT1G56100, AT5G51520, AT3G17130, PME1, AT3G17152

Further genes annotated to more specific terms (100):
- SRP3 (serpin 3)
- AT3G50020
- MLP423 (MLP-like protein 423)
- AtPOT1a (Nucleic acid-binding, OB-fold-like protein)
- AT1G62160
- AT2G38900
- ALF4 (aberrant root formation protein)
- AT1G17860
- AT1G73325
- AT4G16500 (Cystatin/monellin superfamily protein)
- AT1G72060
- MAKR1 (membrane-associated kinase regulator)
- AT5G43570
- INH3 (inhibitor-3)
- AT5G16450
- HCF107 (high chlorophyll fluorescent 107)
- AT3G04320
- AT2G26390
- I-2
- AT4G32870 (Polyketide cyclase/dehydrase and lipid transport superfamily protein)
- AT1G69510 (cAMP-regulated phosphoprotein 19-related protein)
- AT3G45220
- AT2G15270 (PRKR-interacting protein)
- AT1G51330
- RCAR3 (regulatory components of ABA receptor 3)
- AT5G47550 (Cystatin/monellin superfamily protein)
- AT2G38870
- RCAR1 (regulatory component of ABA receptor 1)
- AT3G53970 (proteasome inhibitor-like protein)
- ICK6
- PGIP1 (polygalacturonase inhibiting protein 1)
- KRP2 (KIP-related protein 2)
- UVI4 (uv-b-insensitive 4)
- AT3G15250 (TPRXL)
- AT5G05110 (Cystatin/monellin family protein)
- AT5G45277
- AT1G71950
- AT4G38810 (Calcium-binding EF-hand family protein)
- SERPIN1
- AT3G46860
- AtPOT1b (Nucleic acid-binding, OB-fold-like protein)
- AT1G53163 (membrane-associated kinase regulator)
- PGIP2 (polygalacturonase inhibiting protein 2)
- MKP2 (MAPK phosphatase 2)
- AT1G03710 (Cystatin/monellin superfamily protein)
- CCP3
- AT2G25770 (Polyketide cyclase/dehydrase and lipid transport superfamily protein)
- CYS1 (cystatin-1)
- CYSB (cystatin B)
- AT4G16670 (auxin canalization protein (DUF828))
- PYL12 (PYR1-like 12)
- AT1G72290
- AT1G48530 (proteasome inhibitor-like protein)
- TI2
- MAKR3 (membrane-associated kinase regulator)
- KTI1
- J3 (DNAJ homologue 3)
- SIM
- RWP1 (HXXXD-type acyl-transferase family protein)
- PYL13 (PYR1-like 13)
- UVI4-LIKE (UV-B-insensitive 4-like protein)
- AT1G62170
- AT2G37435 (Cystatin/monellin superfamily protein)
- CYSA (cystatin A)
- UPI
- AT2G43120 (RmlC-like cupins superfamily protein)
- PYL7 (PYR1-like 7)
- AT5G56260
- MAKR4 (membrane-associated kinase regulator)
- PYL10 (PYR1-like 10)
- DR4 (drought-repressed 4)
- PYL3 (PYR1-like 3)
- ICK5
- AT2G35580
- AT3G61980
- AT3G04330
- AT4G11040 (Protein phosphatase 2C family protein)
- PYL4 (PYR1-like 4)
- PYL2 (PYR1-like 2)
- PYL11 (PYR1-like 11)
- PYL6 (PYR1-like 6)
- AT2G32710
- AT3G02770
- ICK1
- AT5G05040 (Cystatin/monellin superfamily protein)
- MDO1 (telomere-capping, CST complex subunit)
- ICK3
- KRP6 (KIP-related protein 6)
- RING (SBP (S-ribonuclease binding protein) family protein)
- AT1G64010
- GP ALPHA 1 (G protein alpha subunit 1)
- TI1
- BKI1
- CYS2 (PHYTOCYSTATIN 2)
- SRP2 (serpin 2)
- AT1G63280
- PYR1 (Polyketide cyclase/dehydrase and lipid transport superfamily protein)
- FUT11 (fucosyltransferase 11)
- PYL1 (PYR1-like 1)
- PYL5 (Polyketide cyclase/dehydrase and lipid transport superfamily protein)

GO term: enzyme inhibitor activity
A molecular function regulator that reduces a catalytic activity.
Identifier: GO:0004857
Parent terms: is a enzyme regulator activity; is a molecular function inhibitor activity
Child terms with annotated genes: GTPase inhibitor activity (1); telomerase inhibitor activity (3); kinase inhibitor activity (20); phosphatase inhibitor activity (22); peptidase inhibitor activity (45); pectinesterase inhibitor activity (53); ubiquitin-protein transferase inhibitor activity (3); polygalacturonase inhibitor activity (2); nuclease inhibitor activity (4)
